Disease: Follicular neoplasm
Species: Homo sapiens
Database: DisGeNET, all sources
UMLS: C0474808
Class: Neoplastic Process

Score below 0.1, mostly text-mined (68):
- BRAF (B-Raf proto-oncogene, serine/threonine kinase)
- TERT (telomerase reverse transcriptase)
- RET (ret proto-oncogene)
- F9 (coagulation factor IX)
- SFN (stratifin)
- NRAS (NRAS proto-oncogene, GTPase)
- PPARG (peroxisome proliferator activated receptor gamma)
- TAS2R38 (taste 2 receptor member 38)
- PTCH1 (patched 1)
- PAX8 (paired box 8)
- CCDC6 (coiled-coil domain containing 6)
- LOC110806263
- ARG2 (arginase 2)
- BCL2 (BCL2 apoptosis regulator)
- BCL2L1 (BCL2 like 1)
- BNIP3 (BCL2 interacting protein 3)
- BUB1B (BUB1 mitotic checkpoint serine/threonine kinase B)
- CA9 (carbonic anhydrase 9)
- CALB2 (calbindin 2)
- CALCA (calcitonin related polypeptide alpha)
- CD34 (CD34 molecule)
- CDKN2A (cyclin dependent kinase inhibitor 2A)
- DDIT3 (DNA damage inducible transcript 3)
- EIF1AX (eukaryotic translation initiation factor 1A X-linked)
- ERBB2 (erb-b2 receptor tyrosine kinase 2)
- GATA3 (GATA binding protein 3)
- GJA1 (gap junction protein alpha 1)
- GLS (glutaminase)
- GLUD1 (glutamate dehydrogenase 1)
- GSTP1 (glutathione S-transferase pi 1)
- GSTT1 (glutathione S-transferase theta 1)
- HRAS (HRas proto-oncogene, GTPase)
- KRT19 (keratin 19)
- TACSTD2 (tumor associated calcium signal transducer 2)
- MCL1 (MCL1 apoptosis regulator, BCL2 family member)
- MYB (MYB proto-oncogene, transcription factor)
- NCAM1 (neural cell adhesion molecule 1)
- NME1 (NME/NM23 nucleoside diphosphate kinase 1)
- PRDX1 (peroxiredoxin 1)
- PCNA (proliferating cell nuclear antigen)
- PTEN (phosphatase and tensin homolog)
- RELA (RELA proto-oncogene, NF-kB subunit)
- SOX10 (SRY-box transcription factor 10)
- SYT1 (synaptotagmin 1)
- TIE1 (tyrosine kinase with immunoglobulin like and EGF like domains 1)
- TP53 (tumor protein p53)
- TPO (thyroid peroxidase)
- TSHR (thyroid stimulating hormone receptor)
- UGDH (UDP-glucose 6-dehydrogenase)
- EZR (ezrin)
- HMGA2 (high mobility group AT-hook 2)
- MAP4K3 (mitogen-activated protein kinase kinase kinase kinase 3)
- BCL10 (BCL10 immune signaling adaptor)
- SLC16A4 (solute carrier family 16 member 4)
- SLC16A3 (solute carrier family 16 member 3)
- H6PD (hexose-6-phosphate dehydrogenase/glucose 1-dehydrogenase)
- PRDX6 (peroxiredoxin 6)
- B3GAT1 (beta-1,3-glucuronyltransferase 1)
- CRYL1 (crystallin lambda 1)
- KRT20 (keratin 20)
- FBLIM1 (filamin binding LIM protein 1)
- ANO1 (anoctamin 1)
- GOPC (golgi associated PDZ and coiled-coil motif containing)
- GORASP1 (golgi reassembly stacking protein 1)
- WNK1 (WNK lysine deficient protein kinase 1)
- MAP1LC3B (microtubule associated protein 1 light chain 3 beta)
- GFM1 (G elongation factor mitochondrial 1)
- SERINC5 (serine incorporator 5)
